# regulation of glucocorticoid metabolic process

Organism: Drosophila melanogaster
Source: Gene Ontology annotations
Aspect: biological process
Evidence codes: ISS sequence or structural similarity

Any process that modulates the frequency, rate or extent of the chemical reactions and pathways involving glucocorticoids.

Genes annotated directly (1):
- STUB1 (STIP1 homology and U-box containing protein 1): involved in, ISS PMID:10330192

Identifier: GO:0031943
Synonyms: regulation of glucocorticoid metabolism
Parent terms: is a regulation of steroid metabolic process; is a regulation of hormone metabolic process
Regulates: regulates glucocorticoid metabolic process
